Gene set: HP_ABNORMAL_MORPHOLOGY_OF_THE_LIMBIC_SYSTEM
Species: Homo sapiens
Database: MSigDB 2026.2.Hs, Human Phenotype Ontology
Description: Abnormal morphology of the limbic system. Any structural anomaly of the limbic system, a set of midline structures surrounding the brainstem of the mammalian brain, originally described anatomically, e.g., hippocampal formation, amygdala, hypothalamus, cingulate cortex. Although the original designation was anatomical, the limbic system has come to be associated with the system in the brain subserving emotional functions. As such, it is very poorly defined and doesn't correspond closely to the anatomical meaning any longer. [BirnLex]. []
Exact source: HP:0007343

Members (54):
- ABCA7 (ATP binding cassette subfamily A member 7)
- ATP1A3 (ATPase Na+/K+ transporting subunit alpha 3)
- BICRA (BRD4 interacting chromatin remodeling complex associated protein)
- BORCS5 (BLOC-1 related complex subunit 5)
- CAMTA1 (calmodulin binding transcription activator 1)
- CARS2 (cysteinyl-tRNA synthetase 2, mitochondrial)
- CEP85L (centrosomal protein 85L)
- CLCN3 (Cl-/H+ antiporter 3)
- CNTN2 (contactin 2)
- COQ4 (coenzyme Q4)
- CPA6 (carboxypeptidase A6)
- CRNKL1 (crooked neck pre-mRNA splicing factor 1)
- DCC (DCC netrin 1 receptor)
- DNA2 (DNA replication helicase/nuclease 2)
- DNAL4 (dynein axonemal light chain 4)
- DPYSL5 (dihydropyrimidinase like 5)
- EML1 (EMAP like 1)
- FGFR2 (fibroblast growth factor receptor 2)
- FRYL (FRY like transcription coactivator)
- GABRA1 (gamma-aminobutyric acid type A receptor subunit alpha1)
- GABRG2 (gamma-aminobutyric acid type A receptor subunit gamma2)
- GRIN1 (glutamate ionotropic receptor NMDA type subunit 1)
- GRM7 (glutamate metabotropic receptor 7)
- KDM4B (lysine demethylase 4B)
- KDM5A (lysine demethylase 5A)
- MACF1 (microtubule actin crosslinking factor 1)
- MDGA2 (MAM domain containing glycosylphosphatidylinositol anchor 2)
- MTHFD1 (methylenetetrahydrofolate dehydrogenase, cyclohydrolase and formyltetrahydrofolate synthetase 1)
- NDE1 (nudE neurodevelopment protein 1)
- NEK1 (NIMA related kinase 1)
- NR2F1 (nuclear receptor subfamily 2 group F member 1)
- NTN1 (netrin 1)
- PCDH19 (protocadherin 19)
- POU4F1 (POU class 4 homeobox 1)
- PPP2R5C (protein phosphatase 2 regulatory subunit B'gamma)
- RAD51 (RAD51 recombinase)
- RAP1B (RAP1B, member of RAS oncogene family)
- RNU4-2 (RNA, U4 small nuclear 2)
- RNU4ATAC (RNA, U4atac small nuclear)
- SCN1A (sodium voltage-gated channel alpha subunit 1)
- SCN1B (sodium voltage-gated channel beta subunit 1)
- SCN2A (sodium voltage-gated channel alpha subunit 2)
- SCN9A (sodium voltage-gated channel alpha subunit 9)
- SLC35A2 (solute carrier family 35 member A2)
- SLITRK2 (SLIT and NTRK like family member 2)
- STAMBP (STAM binding protein)
- TCF4 (transcription factor 4)
- TUBA1A (tubulin alpha 1a)
- TUBB3 (tubulin beta 3 class III)
- VAX1 (ventral anterior homeobox 1)
- VPS13A (vacuolar protein sorting 13 homolog A)
- VPS51 (VPS51 subunit of GARP complex)
- WSB2 (WD repeat and SOCS box containing 2)
- ZEB2 (zinc finger E-box binding homeobox 2)
